Disease: meningococcal meningitis
Species: Mus musculus
Database: Alliance of Genome Resources disease annotations
Description: A bacterial meningitis that has material basis in Neisseria meningitidis infection.
Identifier: DOID:0080176
Synonyms: meningococcic meningitis
Parent terms: is a Meningococcal Infections; is a bacterial meningitis
Evidence codes: IEA electronic annotation

Associated genes (7):
- Tlr4 (toll-like receptor 4): implicated via orthology, IEA based on TLR4 (Hsa)
- Nod2 (nucleotide-binding oligomerization domain containing 2): implicated via orthology, IEA based on NOD2 (Hsa)
- Mmp9 (matrix metallopeptidase 9): marker via orthology, IEA based on Mmp9 (Rno)
- Tlr2 (toll-like receptor 2): implicated via orthology, IEA based on TLR2 (Hsa)
- Cd46 (CD46 antigen, complement regulatory protein): implicated via orthology, IEA based on CD46 (Hsa)
- Marco (macrophage receptor with collagenous structure): marker via orthology, IEA based on Marco (Rno)
- Mmp13 (matrix metallopeptidase 13): marker via orthology, IEA based on Mmp13 (Rno)
